# insulin-responsive compartment

Organism: Bos taurus
Source: Gene Ontology annotations
Aspect: cellular component
Evidence codes: IBA biological aspect of ancestor; IEA electronic annotation; ISS sequence or structural similarity

A small membrane-bounded vesicle that releases its contents by exocytosis in response to insulin stimulation; the contents are enriched in GLUT4, IRAP and VAMP2.

Genes annotated directly (4):
- RAB13 (RAB13, member RAS oncogene family): located in, ISS
- RAB4A (RAB4A, member RAS oncogene family): is active in, IBA
- RAB4B (RAB4B, member RAS oncogene family): located in, IEA
- SLC2A4 (solute carrier family 2 member 4): located in, ISS; IEA

Identifier: GO:0032593
Synonyms: GLUT4 storage compartment
Parent terms: is a secretory granule
